Organism: Mus musculus
Source: DIANA-TarBase v9

Targets supported by HITS-CLIP (3):
- Golt1b (golgi transport 1B)
- Lars2 (leucyl-tRNA synthetase, mitochondrial)
- Sub1 (SUB1 homolog, transcriptional regulator)

microRNA: mmu-miR-6959-5p
